# ZNF341 (zinc finger protein 341)

Organism: Homo sapiens
Source: ChEA3 tissue library, skin
Content: genes co-expressed with the factor in samples of this tissue

Co-expressed genes (300):
CCDC157, AC006355.3, USE1, AC007325.1, AC105339.1, AC064836.3, OCEL1, CDH18, DECR2, MTND5P20, CCDC24, STMND1, CYCSP2, POLN, BCL2L15, CIAO3, PRSS40A, ANAPC15, TINAG, HSD11B1L, SRARP, APBA3, VSIG1, AC110926.4, OR1J1,
RP4-714D9.4, AC027612.6, OR6A2, SVOP, OTUD6A, CWF19L1, AAMDC, RP11-436M15.1, TMEM53, FRMPD3, ATP1A4, GINS4, DFFB, RP11-339B9.1, ZNF584, NDUFS5P5, SPATA33, CYP17A1, NYAP2, ABHD11, SH3BGRL3, TLCD3B, RSPH10B2, PSPN, POLR3K,
CHURC1-FNTB, TMEM266, CYP3A43, NAP1L6P, RP11-476C8.2, LRRC37A5P, DAND5, DOCK8-AS1, NME6, AC016712.1, TMPRSS11BNL, RP1-128M12.3, LAMTOR5, ABHD1, POLR2J, HMGB1P39, CATSPER2P1, AC063976.7, RP11-566K19.12, GRM6, PDILT, SLC26A8, RP11-270M14.1, RP11-375N9.2, SDHAF4,
HSCB, PIP5KL1, RP11-77H9.1, WFDC8, PLA2G2C, PRAM1, RP11-348H3.5, MRPL36, RPAP1, RP11-586D19.1, SPCS2P4, ANKRD16, DHODH, DRC8, MDS2, C1orf167, MEFV, CSTL1, FLT3LG, IFT25, IAH1, ZFR2, SWSAP1, DYNLT1, KLHL26,
RP11-190C22.1, AP006285.1, AP006285.2, ADGRD2, RP11-365F18.3, IAPP, GAPDHP72, CTD-2521M24.4, TMEM105, TBC1D27P, MIOX, RP13-198D9.4, TMEM239, PDCD6IPP2, SERF1A, LILRA2, ZNF20, CH17-472G23.2, DEPDC4, CEACAM22P, BSND, HSPB3, IZUMO2, C1orf174, RPS6P20,
BOLA3, AC009967.3, ZIM3, ZNF835, SPMIP5, IFT22, GTF2A2, BNIP3P37, HAP1, AMD1P4, QPCTL, POMP, ONECUT3, FTL, IQCC, TMEM191C, ITGA2B, AKIP1, POLR2L, RP11-124D2.7, NUDT22, AC012454.4, BEND2, SPIB, LGALS4,
MSANTD1, NANOGNBP2, ACTG1P9, YWHAQP5, PMCHL1, TBX6, TBXA2R, GP2, RP11-231P20.6, CFAP97D1, FBXW10, SLC30A2, RHBG, RP11-229P13.2, NR1I3, SPACA6, NDUFAF2, PDE4C, TMEM145, RP11-49K24.6, SLC22A11, APOBEC3C, MKRN9P, EMC4, KLHL35,
MTND4P30, COPS6, PCLAF, C17orf75, ACOXL, ANKRD62, FLJ42102, LINC03042, EXOC3L2, FTLP2, BNIP3P28, SYT5, ZDHHC8BP, APOC1P1, RP11-209M4.1, DMBT1L1, COA8, CCDC198, CASP16P, SLC36A3, QTGAL, TCAM1P, SLC12A3, AC156455.2, CUTA,
CTB-167G5.6, GNG5, CTD-2007H13.1, CDH17, SNRPC, TCF23, COA3, PRR27, CTD-2192J16.15, AP5S1, FAM221B, UNGP1, RP11-597G23.1, MINAR2, MED31, OTOA, PABIR3, NANOGP1, TMEM52B, HMBS, GSTT4, KCNJ14, DNAJC5B, FFAR4, GYG2P1,
TERF2, AL365202.1, PTRHD1, CNBD2, PNLIPP1, FBXW12, AARD, ZNF785, SULT2A1, RP11-1016B18.1, RP11-305M3.2, RP11-1348G14.1, KCNK3, FBXL18, TAF1L, ZIK1P1, CAPZA1, FCRL2, SNRPGP19, MRPS24, LRRC27, RP11-44D5.1, ZNF576, AL353898.1, TERB1,
SCIMP, NLRP12, CMB9-22P13.1, HAMP, C16orf95, SEM1, SEC14L4, SLAMF6, INTS12, RP11-58E21.1, TMIGD2, GAPDHP28, PNLIPRP1, F2RL3, CDC20B, MTCO2P8, CLEC3A, MAPK1IP1L, SPATA31A7, CIDECP1, CNP, MILR1, SEC22B, ASB18, NLRP8,
KRT42P, ZNF843, RTL8A, MYT1L, SERPINB6, FRRS1L, STOML1, C12orf43, LSM12, CTD-2501B8.1, C2orf80, NDUFA7, LINC00674, USHBP1, C8orf34, RP11-153I24.5, CLEC4C, TMEM38A, MORN4, AC005176.2, SDF2, VWCE, ADRA1A, LGSN, KNG1
